Organism: Homo sapiens
Source: Harmonizome dataset PFOCR Pathway Figure Associations 2023
Set type: pathway

Genes (15):
TAB2, CYLD, TNF, USP21, TAB1, TRAF2, REL, USP15, TRAF5, USP11, IK, TAB3, USP4, RELA, TRADD

Gene set: PMC3136563__F12
Working model for the role of USP4 in the negative regulation of TNFAlpha-induced TAK1 polyubiquitnation and NFKB activation (Pathway Figure Optical Character Recognition, )
Study: PMC3136563
Link: https://pfocr.wikipathways.org/figures/PMC3136563__F12.html
